calcium ion transport from cytosol to endoplasmic reticulum (GO:1903515)
Mus musculus, miEAA, GO Annotations indirect mature

microRNAs (13):
- mmu-miR-24-3p
- mmu-miR-30e-5p
- mmu-miR-19b-3p
- mmu-miR-664-3p
- mmu-miR-181d-5p
- mmu-miR-181c-5p
- mmu-miR-149-5p
- mmu-miR-181a-5p
- mmu-miR-301b-3p
- mmu-miR-181b-5p
- mmu-let-7b-5p
- mmu-miR-15a-5p
- mmu-miR-384-3p
